Organism: Homo sapiens
Source: MSigDB 2026.2.Hs, GO biological process

Members (61):
ABL1 ACE ACE2 ADM ADRA1A ADRA1B ADRA1D ADRA2A ADRA2B ADRA2C AGT AGTR1 ATP2B1 AVP AVPR1A AVPR1B AVPR2 BDKRB2 BMPR2 CALHM5 CASR CAV1 CD38 DOCK4 DOCK5
ECE1 EDN1 EDN2 EDN3 F2R FAAH FGA FGB FGG GJA5 HRH1 HRH2 HTR1A HTR2A ITGA4 ITGA9 ITGB1 KCNMB2 KCNMB4 LEP MAP2K1 MIR21 MMP2 MTNR1B MYLK
OXGR1 OXTR PER2 SMTNL1 STUB1 SVEP1 TACR1 TBXA2R TBXAS1 TRPM4 ZDHHC21

Gene list: GOBP_REGULATION_OF_VASOCONSTRICTION
regulation of vasoconstriction
Exact source: GO:0019229
